Organism: Homo sapiens
Source: Harmonizome dataset COMPARTMENTS Text-mining Protein Localization Evidence Scores
Set type: cellular component
Association: protein-cellular component associations from automated text-mining of biomedical literature
Measurement: association by text-mining

Genes (348):
BECN1 ATG5 ATG7 SQSTM1 MAP1LC3B MAP4 ATG12 MTOR MAP2 MAPT ULK1 ATG16L1 WIPI1 ATG3 PIK3C3 LAMP2 ATG14 UVRAG GABARAP LAMP1 ATG4B CTSD NBR1 ACP3 MAP1LC3A
ZFYVE1 GABARAPL2 CASP3 VMP1 AKT1 BNIP3 AMBRA1 WIPI2 RB1CC1 GABARAPL1 PIK3R4 GAA ATG10 RPS6KB1 CTSB MAP1A CTSS STX17 BAX TFEB TP53INP2 DRAM1 ATG4A ATG4D CALCOCO2
CHMP2B ATG101 ANXA5 FYCO1 CTSL UBQLN1 SH3GLB1 RAB24 ATG13 ATG9A ATG4C TMEM74 MAP1LC3C EPGN ATG2B BCL2L1 SCRG1 LRRK2 TP53 IRGM INS RUBCN GCG ULK2 PI3
EIF4EBP1 BHMT WDFY3 BAG3 HTT OPTN PTEN VAMP8 DIRAS3 ATG2A CASP8 ATG9B TBC1D14 HDAC6 BANF1 WDR45 TM9SF1 TBC1D17 VPS33A VTI1B BNIP3L MAP1LC3B2 ATP13A2 PRKN EIF2AK3
MCOLN1 MAP1S TECPR1 FTL IGKV3-20 SMCR8 VPS16 PRNP RPTOR FTH1 NCOA4 RAB33B DAP LYG2 VCP MTMR14 RHEB DNTT IGF2R DNAH8 NRBF2 MTM1 TIGAR DAPK1 APP
PSEN1 PARP1 HMGB1 RAB1A BCL2 M6PR BRWD1 ASB10 DAPK2 ARSH ACOD1 EPG5 FOXO3 GIMAP6 SOD2 SNX18 RALB HSPA8 NPC1 PPP2R2B UBR4 NOD2 ERN1 MAP3K4 TLR4
VAMP3 HSPB8 CD4 RAB33A DCAF17 PGRMC1 PNPLA5 DEPP1 KEAP1 SERPINA13P JUN SPNS1 GUSB SNAPIN RIPK1 CDKL3 ATP6AP2 SIRT1 EGFR COMTD1 C9orf72 WNK2 DOCK3 OSBPL7 ZFYVE26
SPINK1 EIF2AK4 MAPK14 TECPR2 RNF185 HSPA4 CAT ABCA5 TP53INP1 TRIM63 CLN3 HDAC10 ACBD5 SNX13 ZC3H12A BNIP1 LRPPRC GLB1 TRIM13 EDEM1 CLN6 REG3G SIL1 NBEAL2 RTP2
PIKFYVE DDIT3 CAPNS1 BAG1 AIFM1 PTP4A3 NSF VAC14 ATP12A ATP4A TLR9 FADD MAP1B TSC2 GNE LYST ESR1 UBA6 FOXO1 UBQLN4 BCL2L11 ATF4 HMOX1 TBKBP1 MYD88
TARDBP ATXN3 UBQLN2 EIF2S1 RAB7A SLC25A30 AP4B1 GABRE TFRC VPS54 CAMKK2 FNIP2 SUMF1 SPHK1 FNIP1 TRIM50 ACP2 SCOC CCZ1B CCZ1 LGALS8 MAPK8 ALB TBC1D5 PARP10
GBP1 ASS1 HSPA1B PEG3 LRPAP1 NLRP10 NHLRC1 QSOX1 BBC3 CASP9 ATP6V0A1 IFIT5 CLEC16A ACIN1 RPS6 NSMAF FUNDC1 TBC1D15 NPRL2 TPCN2 CRYAB MAVS MTMR3 ALS2 EXOC2
HIF1A PRSS3 NQO1 WAC RAB1B ATP6V0C MIR137 CDC16 CSNK1A1 DMD IFNG OLR1 SVIP UBE2A DNM1L IGF1 GOPC TRAF6 PLD1 TNFSF10 NEK4 PCDH17 HGS IK STX12
ONECUT3 RPL28 AEN CA3 TSN TPPP LGMN HCFC1 EI24 CISH MAP2K2 SLC4A1AP CPNE1 VAMP5 SMPD1 ST8SIA1 DCTN2 SLC49A4 RAB12 KCNJ13 CERS1 BAMBI RAB8A CSTB RAB27A
SEC31A EXOC3 PDE6D TSKU CD164 PSAP CMAS TIAL1 HLA-B NPPB MAGI2 DCLK3 RPS6KB2 ITCH MT3 CYP2B6 NPRL3 NPPA GNPTAB FASLG TGM2 RALA ROCK1

Gene set: autophagic vacuole
A double-membrane-bounded compartment in which endogenous cellular material is sequestered; known as autophagosome in yeast. (Gene Ontology, GO_0005776)
